Organism: Homo sapiens
Source: miEAA, NPInter mature

microRNAs (88):
hsa-miR-1193, hsa-miR-1197, hsa-miR-1269a, hsa-miR-1272, hsa-miR-1288-3p, hsa-miR-1290, hsa-miR-1295a, hsa-miR-1298-5p, hsa-miR-1304-5p, hsa-miR-1322, hsa-miR-138-1-3p, hsa-miR-138-2-3p, hsa-miR-144-3p, hsa-miR-145-3p, hsa-miR-181a-3p, hsa-miR-181b-5p, hsa-miR-181c-3p, hsa-miR-181d-5p, hsa-miR-186-3p, hsa-miR-192-3p, hsa-miR-200b-3p, hsa-miR-200c-3p, hsa-miR-205-3p, hsa-miR-2113, hsa-miR-2116-3p,
hsa-miR-215-5p, hsa-miR-218-1-3p, hsa-miR-219a-2-3p, hsa-miR-22-3p, hsa-miR-223-3p, hsa-miR-26a-1-3p, hsa-miR-26a-2-3p, hsa-miR-299-3p, hsa-miR-29a-3p, hsa-miR-3122, hsa-miR-3134, hsa-miR-3143, hsa-miR-3145-3p, hsa-miR-3153, hsa-miR-3155a, hsa-miR-3160-3p, hsa-miR-3163, hsa-miR-3169, hsa-miR-3188, hsa-miR-3199, hsa-miR-325, hsa-miR-330-3p, hsa-miR-376a-3p, hsa-miR-376b-3p, hsa-miR-378a-3p,
hsa-miR-378c, hsa-miR-410-3p, hsa-miR-412-3p, hsa-miR-422a, hsa-miR-425-3p, hsa-miR-4261, hsa-miR-4262, hsa-miR-4265, hsa-miR-429, hsa-miR-4296, hsa-miR-4314, hsa-miR-4316, hsa-miR-4322, hsa-miR-452-3p, hsa-miR-484, hsa-miR-485-3p, hsa-miR-493-3p, hsa-miR-499a-3p, hsa-miR-514a-3p, hsa-miR-514b-3p, hsa-miR-516b-3p, hsa-miR-518c-3p, hsa-miR-520d-3p, hsa-miR-524-3p, hsa-miR-526b-3p,
hsa-miR-539-5p, hsa-miR-548a-3p, hsa-miR-548e-3p, hsa-miR-548f-3p, hsa-miR-548g-3p, hsa-miR-556-3p, hsa-miR-568, hsa-miR-575, hsa-miR-582-3p, hsa-miR-590-3p, hsa-miR-625-3p, hsa-miR-626, hsa-miR-628-3p

microRNA set: VRK2
